Gene set: Arterial Pressure
Species: Homo sapiens
Database: Enrichr library PhenGenI Association 2021
Set type: genes mapped to variants associated with a trait
Resource: https://www.ncbi.nlm.nih.gov/gap/phegeni

Genes (291):
ABCB9, ABCC4, ABHD2, ACHE, ADAMTS16, ADCY2, ADCY8, ADGRF5, ADRB1, AGT, ALDH2, ALG8, ALLC, ALX4, ANKRD55, APOH, APOL4, ARAP3, ARHGAP10, ARHGAP42, ARID5B, ARL4C, ARL6IP1P3, ARMC10P1, ARSJ,
AS3MT, ATG101, ATP2B1, ATXN2, BICD1, BORCS5, BORCS7-ASMT, BRAP, C16orf96, CABCOCO1, CACNB2, CASZ1, CD82, CD93, CDCA2, CDCA7, CDH19, CDH20, CDH4, CEACAM7, CFAP65, CNNM2, COL9A2, CPLX3, CPNE1,
CSF1R, CSK, CSMD1, CST5, CYP17A1, CYP17A1-AS1, CYP1A1, CYP1A2, DAPK1, DHRS13, DLGAP5, DNAH7, DOLK, DUSP10, DUSP13B, DUSP16, EEF2K, EHBP1L1, EIPR1, ERP27, ESRRG, FAAP100, FABP5P1, FABP5P10, FAM110B,
FAT1P1, FBXL13, FBXO15, FCRL4, FES, FEZF2, FGF5, FIGN, FLOT2, FLT4, FPR3, FSIP1, FURIN, GALNS, GAPDHP56, GAPDHP72, GOSR2, GSTO2, GUCY1A1, H1-6, H2AC3P, HECTD4, HFE, HHIP, HMGB1P28,
HMGB3P3, HMGN2P30, HNRNPA1L3, HNRNPCP8, ICE1, IDE, IFT88, IMMP2L, IQCN, IRAK1BP1, ISCA1P2, ITGA9, JMJD7-PLA2G4B, KAT2B, KCNJ11, KCNK3, KCNMA1, KCNQ1, KCNQ1OT1, KCNT2, KIAA1614, KIF11, KRT2, KRT26, KRT73-AS1,
LAMP5, LAMP5-AS1, LARP1BP1, LILRB4, LINC00602, LINC01250, LINC01254, LINC02817, LINGO2, LOC100506532, LOC101927697, LRRC10B, LYRM7, MAP3K7, MAP4, MAPK8IP1, MAPKAP1, MCC, MECOM, MEI4, MGP, MIR1263, MIR3144, MIR4300, MIR5011,
MIR548AV, MIR7160, MN1, MOV10, MPI, MRC2, MRPL50P4, MRPS18A, MSL3B, MTHFR, MTUS2, MYG1, MYO9A, MYOF, NAA25, NDE1P1, NDST3, NDUFC2, NECAB2, NEFM, NHLRC2, NOX3, NPR3, NR1H4, NT5C2,
NT5C3AP1, NUCB2, NUP188, NXN, PCDH1, PCNX3, PDGFRB, PDHA2, PDLIM5, PEX26, PFDN5, PHOX2B, PLA2G4B, PLEKHA7, PNPLA1, PNPLA7, POC1B-GALNT4, PPL, PRDM8, PRPS1P1, PTPN11, RAB4A, RAD23B, RBM12, RBM43,
RETREG2, RGL2, RGL3, RNA5SP176, RNA5SP215, RNA5SP450, RNASE4, RNF19B, RNU6-66P, RNU7-82P, RPL10AP5, RPL11P1, RPL15P22, RPL23AP76, RPL30P10, RPL30P6, RPL3P8, RPL5P7, RPL7AP28, RPL7AP44, RPS10P9, RPS11P1, RPS18P12, RPS20P12, RPS27P11,
RPS8P8, RSL24D1P4, SEPTIN2P1, SESN2, SEZ6, SGO1, SGO1-AS1, SH2B3, SHANK2, SLC16A9, SLC17A2, SLC17A3, SLC26A4, SLC26A4-AS1, SLC38A8, SLC39A8, SLC4A7, SLC6A18, SLIT1, SOWAHB, SPC24, SPEM1, SPHK2, SRCIN1, SUB1,
SUCO, TBC1D22A, TBX2, TBX3, TCP1P1, TDRD6, TDRD9, TECRL, TEDC1, TEKT3, TFB1M, TIAM2, TMEM135, TMEM161B-DT, TRAFD1, TRAPPC2L, TRIO, TRPM8, TTC17, TTC7A, TTN, TTN-AS1, TYRO3, UBA52P4, UBA52P7,
UBASH3A, UBQLN3, ULK3, UNGP1, VIL1, VPS37B, WDR82P1, WFDC10B, YTHDC2, ZDHHC19, ZMIZ1, ZNF274, ZNF462, ZNF652, ZNF684, ZNF831
